GO term: protein farnesyltransferase complex
Species: Aspergillus nidulans FGSC A4
Database: Gene Ontology annotations
Description: A protein complex that possesses protein farnesyltransferase activity.
Identifier: GO:0005965
Parent terms: is a transferase complex; part of cytoplasm
Aspect: cellular component
Evidence codes: IBA biological aspect of ancestor; IEA electronic annotation

Genes annotated directly (2):
- ANIA_02002 (protein farnesyltransferase ram1): part of, IBA; IEA
- ramB (bifunctional protein farnesyltransferase/protein geranylgeranyltransferase): part of, IBA; IEA
